Organism: Homo sapiens
Source: miEAA, GO Annotations indirect mature

microRNAs (209):
hsa-miR-1-3p, hsa-miR-103a-3p, hsa-miR-106b-5p, hsa-miR-107, hsa-miR-10a-5p, hsa-miR-10b-5p, hsa-miR-1200, hsa-miR-1224-3p, hsa-miR-1225-5p, hsa-miR-1226-3p, hsa-miR-1228-3p, hsa-miR-1229-5p, hsa-miR-1237-3p, hsa-miR-1245a, hsa-miR-1248, hsa-miR-1253, hsa-miR-125a-5p, hsa-miR-125b-5p, hsa-miR-1260a, hsa-miR-1260b, hsa-miR-1265, hsa-miR-1266-5p, hsa-miR-1285-3p, hsa-miR-1286, hsa-miR-1295b-5p,
hsa-miR-1305, hsa-miR-130b-5p, hsa-miR-137-3p, hsa-miR-140-5p, hsa-miR-143-5p, hsa-miR-1470, hsa-miR-148a-3p, hsa-miR-148b-3p, hsa-miR-152-3p, hsa-miR-15a-5p, hsa-miR-15b-5p, hsa-miR-16-5p, hsa-miR-181a-5p, hsa-miR-186-5p, hsa-miR-188-3p, hsa-miR-1912-3p, hsa-miR-192-3p, hsa-miR-195-5p, hsa-miR-21-3p, hsa-miR-21-5p, hsa-miR-2117, hsa-miR-214-5p, hsa-miR-216a-5p, hsa-miR-216b-5p, hsa-miR-2355-3p,
hsa-miR-24-3p, hsa-miR-26a-5p, hsa-miR-29b-3p, hsa-miR-302a-5p, hsa-miR-302c-3p, hsa-miR-3121-5p, hsa-miR-3130-5p, hsa-miR-3156-3p, hsa-miR-3165, hsa-miR-3187-5p, hsa-miR-328-3p, hsa-miR-335-5p, hsa-miR-345-5p, hsa-miR-346, hsa-miR-34a-5p, hsa-miR-3622a-3p, hsa-miR-3622b-3p, hsa-miR-3622b-5p, hsa-miR-363-5p, hsa-miR-3657, hsa-miR-3664-3p, hsa-miR-3665, hsa-miR-3672, hsa-miR-3691-3p, hsa-miR-374a-5p,
hsa-miR-374b-5p, hsa-miR-375-3p, hsa-miR-376c-3p, hsa-miR-378a-5p, hsa-miR-383-5p, hsa-miR-3944-5p, hsa-miR-3945, hsa-miR-424-5p, hsa-miR-4251, hsa-miR-4253, hsa-miR-4255, hsa-miR-4264, hsa-miR-4269, hsa-miR-4273, hsa-miR-4284, hsa-miR-4289, hsa-miR-4324, hsa-miR-4464, hsa-miR-4469, hsa-miR-4482-5p, hsa-miR-4486, hsa-miR-4514, hsa-miR-4518, hsa-miR-4524a-5p, hsa-miR-4524b-5p,
hsa-miR-4533, hsa-miR-4638-5p, hsa-miR-4649-5p, hsa-miR-4666a-5p, hsa-miR-4667-3p, hsa-miR-4669, hsa-miR-4672, hsa-miR-4681, hsa-miR-4692, hsa-miR-4711-3p, hsa-miR-4722-3p, hsa-miR-4722-5p, hsa-miR-4742-3p, hsa-miR-4742-5p, hsa-miR-4747-5p, hsa-miR-4748, hsa-miR-4764-5p, hsa-miR-4765, hsa-miR-4768-3p, hsa-miR-4776-3p, hsa-miR-4789-3p, hsa-miR-4793-3p, hsa-miR-4797-3p, hsa-miR-4797-5p, hsa-miR-483-3p,
hsa-miR-484, hsa-miR-486-5p, hsa-miR-497-5p, hsa-miR-500a-5p, hsa-miR-501-5p, hsa-miR-503-3p, hsa-miR-503-5p, hsa-miR-508-5p, hsa-miR-5087, hsa-miR-511-5p, hsa-miR-516a-3p, hsa-miR-516b-3p, hsa-miR-5189-3p, hsa-miR-5189-5p, hsa-miR-5193, hsa-miR-5196-5p, hsa-miR-520f-3p, hsa-miR-541-5p, hsa-miR-544b, hsa-miR-5582-5p, hsa-miR-5586-3p, hsa-miR-581, hsa-miR-587, hsa-miR-592, hsa-miR-612,
hsa-miR-615-3p, hsa-miR-640, hsa-miR-644a, hsa-miR-646, hsa-miR-6512-3p, hsa-miR-6513-3p, hsa-miR-6514-3p, hsa-miR-657, hsa-miR-660-3p, hsa-miR-661, hsa-miR-664a-3p, hsa-miR-6715b-5p, hsa-miR-6720-5p, hsa-miR-6727-3p, hsa-miR-6729-5p, hsa-miR-6745, hsa-miR-6747-3p, hsa-miR-6749-3p, hsa-miR-6758-3p, hsa-miR-676-3p, hsa-miR-6765-3p, hsa-miR-6768-5p, hsa-miR-6770-5p, hsa-miR-6778-3p, hsa-miR-6790-3p,
hsa-miR-6791-3p, hsa-miR-6811-3p, hsa-miR-6817-3p, hsa-miR-6821-3p, hsa-miR-6829-3p, hsa-miR-6830-3p, hsa-miR-6836-3p, hsa-miR-6838-5p, hsa-miR-6841-5p, hsa-miR-6847-3p, hsa-miR-6849-3p, hsa-miR-6860, hsa-miR-6862-5p, hsa-miR-6864-3p, hsa-miR-6873-3p, hsa-miR-7110-3p, hsa-miR-7156-5p, hsa-miR-7161-3p, hsa-miR-7162-3p, hsa-miR-7162-5p, hsa-miR-759, hsa-miR-766-3p, hsa-miR-7703, hsa-miR-8068, hsa-miR-8079,
hsa-miR-8485, hsa-miR-873-3p, hsa-miR-873-5p, hsa-miR-9-3p, hsa-miR-939-3p, hsa-miR-940, hsa-miR-942-5p, hsa-miR-98-5p, hsa-miR-99b-5p

microRNA set: NAD binding (GO:0051287)
